leukodystrophy and cerebellar atrophy
Rattus norvegicus, Rat Genome Database disease ontology annotations

A leukodystrophy characterized by neurodevelopmental defects, leukodystrophy, and cerebellar atrophy that has material basis in homozygous or compound heterozygous mutation in the LSM7 gene on chromosome 19p13.

Identifier: DOID:0070800
Synonyms: LDCA
Parent terms: is a autosomal recessive disease; is a leukodystrophy; is a cerebellar disease; is a Neurodevelopmental Disorders
Evidence codes: ISO sequence orthology

Genes annotated directly (1):
- Lsm7 (LSM7 homolog, U6 small nuclear RNA and mRNA degradation associated): ISO from OMIM
